Organism: Homo sapiens
Source: Gene Ontology annotations
Aspect: biological process
Evidence codes: IDA direct assay; IMP mutant phenotype

Genes annotated directly (3):
- METTL3 (methyltransferase 3, N6-adenosine-methyltransferase complex catalytic subunit): involved in, IMP PMID:26593424
- NCK1 (NCK adaptor protein 1): involved in, IDA PMID:11959995
- YTHDF2 (YTH N6-methyladenosine RNA binding protein F2): involved in, IDA PMID:26458103

GO term: positive regulation of cap-independent translational initiation
Any process that activates or increases the frequency, rate or extent of cap-independent translational initiation.
Identifier: GO:1903679
Synonyms: up regulation of cap-independent translational initiation; up-regulation of cap-independent translational initiation; upregulation of cap-independent translational initiation
Parent terms: is a regulation of cap-independent translational initiation; is a positive regulation of cytoplasmic translational initiation
Regulates: positively regulates cap-independent translational initiation
